Disease: nephrolithiasis
Species: Xenopus laevis
Database: Alliance of Genome Resources disease annotations
Description: A kidney disease characterized by the formation of stoney concentrations in the kidneys.
Identifier: DOID:585
Synonyms: calcium oxalate urolithiasis; calculus of kidney and ureter; stone - kidney/ureter; UAN
Parent terms: is a urolithiasis; is a kidney disease
Child terms with annotated genes: Dent disease (3); calcium oxalate nephrolithiasis (14); uric acid nephrolithiasis (2)
Evidence codes: IEA electronic annotation

Associated genes (3):
- rgs14.L (regulator of G-protein signaling 14 L homeolog): implicated via orthology, IEA based on RGS14 (Hsa)
- rgs14.S (regulator of G-protein signaling 14 S homeolog): implicated via orthology, IEA based on RGS14 (Hsa)
- casr.S (calcium-sensing receptor S homeolog): implicated via orthology, IEA based on CASR (Hsa)

Further genes annotated to more specific terms (17):
ambp.L, bglap.S, clcn5.L, f2.L, f2.S, fn1.L, fn1.S, mpo.L, mpo.S, nherf1.L, nherf1.S, ocrl.L, ocrl.S, slc26a1.L, slc26a1.S, znf365.L, znf365.S
